microRNA family (representative): cel-miR-124
Species: Caenorhabditis elegans
Database: TargetScan Worm 6.2
Method: predicted from conserved seed matches in 3' UTRs; 8mer sites are usually the strongest, then 7mer-m8 and 7mer-A1

Predicted targets with a conserved site (229):
acs-1, act-2, act-5, acy-3, adk-1, adss-1, alpha-mannosidase, amph-1, ape-1, apm-1, ari-2, arl-1, arl-5, asd-2, avr-14, bicd-1, bmy-1, btbz-2, C01B10.9, C02D5.2, C07A9.12, C09F5.1, C10G8.8, C18C4.5, C27A7.8,
C48E7.6, C50B8.6, C54E4.4, C54G4.7, cal-5, cca-1, cccp-1, ccm-3, ccz-1, ceh-38, cka-1, cnnm-1, cogc-6, col-173, copb-2, cpna-2, cpna-4, ctns-1, D2023.6, daf-15, deb-1, dhod-1, dig-1, dmsr-6, dnj-1,
dnj-20, dre-1, ech-2, eff-1, ell-1, erm-1, ess-2, F09G2.2, F10C2.5, F19C6.2, F25F8.1, F29B9.8, F36D4.5, F38E11.6, F42H10.3, F56C9.10, fbn-1, fkb-1, fkh-7, flap-1, fmi-1, gck-2, gck-4, gdh-1, gei-1,
gfat-1, gfrl-1, gly-3, gly-4, gly-6, gly-7, H01G02.3, hach-1, hadb-1, haf-3, haps-1, hil-7, hlh-8, hmgr-1, hrpa-2, hyl-2, idhb-1, ifg-1, inx-1, inx-6, K01A6.6, K02A6.3, K02B7.3, K08H10.2, kbrl-1,
kdin-1, kin-4, let-268, let-381, lgc-38, lin-26, lin-54, lir-1, lron-2, lrp-1, lsy-12, M01E5.3, M03D4.4, M04B2.7, mccc-1, mct-6, mcu-1, mex-5, mgl-3, miz-1, mob-3, mon-2, mrpl-44, nduf-5, nhr-10,
nhr-137, npr-6, nrfl-1, nssp-24, nsy-4, par-6, pat-2, pck-2, pdcd-2, pdi-3, pdtf-1, peb-1, pges-2, phosphofructokinase, pigv-1, pix-1, plr-1, pmpl-1, prx-14, ptp-1, ptr-4, ptrn-1, R03G5.7, R03H10.2, R05G6.1,
R148.5, rab-11.1, rab-30, rab-7, rap-1, ref-2, rga-9, rgl-1, ril-2, rsd-3, rsks-1, rsu-1, sahd-1, sar-1, scp-1, scpl-1, scpl-4, slc-25A51, slo-1, smk-1, sms-1, snt-1, sqd-1, sqv-3, sqv-4,
sqv-7, srap-1, sup-37, swan-2, swt-4, syx-3, T05E7.4, T12D8.9, T16G1.9, T19C3.4, T23B5.3, T23E7.2, T24B8.4, T28B8.1, tag-131, tag-294, tag-296, tat-4, tbc-12, tbc-13, tbcb-1, tgn-38, tmem-24, tmem-39, tni-1,
tpst-1, Transketolase, trhr-1, ttll-4, twk-18, unc-112, unc-13, unc-2, unc-52, unc-60, unc-68, unc-97, vgln-1, vps-11, vps-16, vps-36, vps-39, W03F8.4, W09D10.4, wah-1, wdr-62, Y32F6B.1, Y44A6D.3, Y54G2A.26, Y66A7A.7,
yif-1, ZC190.4, zipt-13, ztf-27
